Native American myopathy ORPHA:168572
Homo sapiens, Enrichr library Orphanet Augmented 2021

Set type: genes associated with a disease
Resource: http://www.orphadata.org/

Genes (101):
- RUFY4 (RUN and FYVE domain containing 4)
- MS4A14 (membrane spanning 4-domains A14)
- LILRB3 (leukocyte immunoglobulin like receptor B3)
- NFAM1 (NFAT activating protein with ITAM motif 1)
- FCGR1BP (Fc gamma receptor Ib, pseudogene)
- MYBPH (myosin binding protein H)
- OXER1 (oxoeicosanoid receptor 1)
- SMTNL1 (smoothelin like 1)
- NLRC4 (NLR family CARD domain containing 4)
- CLEC4A (C-type lectin domain family 4 member A)
- ATG16L2 (autophagy related 16 like 2)
- RASGRP4 (RAS guanyl releasing protein 4)
- SIRPD (signal regulatory protein delta)
- SPI1 (Spi-1 proto-oncogene)
- PRAM1 (PML-RARA regulated adaptor molecule 1)
- WDFY4 (WDFY family member 4)
- ITGAM (integrin subunit alpha M)
- CD300LF (CD300 molecule like family member f)
- C19orf38 (chromosome 19 open reading frame 38)
- TMOD4 (tropomodulin 4)
- TIPE2 (TNF alpha induced protein 8 like 2)
- CLEC12A (C-type lectin domain family 12 member A)
- ARL11 (ARF like GTPase 11)
- RAB44 (RAB44, member RAS oncogene family)
- LRRC25 (leucine rich repeat containing 25)
- RETN (resistin)
- TASL (TLR adaptor interacting with endolysosomal SLC15A4)
- HK3 (hexokinase 3)
- SIGLEC14 (sialic acid binding Ig like lectin 14)
- MNDA (myeloid cell nuclear differentiation antigen)
- C1orf162 (chromosome 1 open reading frame 162)
- NRROS (negative regulator of reactive oxygen species)
- FAM78A (family with sequence similarity 78 member A)
- MYO1G (myosin IG)
- APOBR (apolipoprotein B receptor)
- TNNI2 (troponin I2, fast skeletal type)
- SNX20 (sorting nexin 20)
- P2RX1 (purinergic receptor P2X 1)
- FUT7 (fucosyltransferase 7)
- FITM1 (fat storage inducing transmembrane protein 1)
- CFP (complement factor properdin)
- FCER2 (Fc epsilon receptor II)
- MYH3 (myosin heavy chain 3)
- AC018755
- CEBPE (CCAAT enhancer binding protein epsilon)
- CD300LB (CD300 molecule like family member b)
- TLR8 (toll like receptor 8)
- PILRA (paired immunoglobin like type 2 receptor alpha)
- NCF1 (neutrophil cytosolic factor 1)
- LST1 (leukocyte specific transcript 1)
- NCF1B (neutrophil cytosolic factor 1B (pseudogene))
- DOK3 (docking protein 3)
- TNNT3 (troponin T3, fast skeletal type)
- RCSD1 (RCSD domain containing 1)
- GPR84 (G protein-coupled receptor 84)
- CARD9 (caspase recruitment domain family member 9)
- SIGLEC22P (sialic acid binding Ig like lectin 22, pseudogene)
- HCK (HCK proto-oncogene, Src family tyrosine kinase)
- BTK (Bruton tyrosine kinase)
- LILRB1 (leukocyte immunoglobulin like receptor B1)
- ARHGAP4 (Rho GTPase activating protein 4)
- FCGR2C (Fc gamma receptor IIc (gene/pseudogene))
- LILRB2 (leukocyte immunoglobulin like receptor B2)
- ACRBP (acrosin binding protein)
- NCF1C (neutrophil cytosolic factor 1C (pseudogene))
- SIGLEC16 (sialic acid binding Ig like lectin 16 (gene/pseudogene))
- RNASE2 (ribonuclease A family member 2)
- CD33 (CD33 molecule)
- LY86 (lymphocyte antigen 86)
- ARHGAP9 (Rho GTPase activating protein 9)
- RAPSN (receptor associated protein of the synapse)
- CD300C (CD300c molecule)
- FCGR1CP (Fc gamma receptor Ic, pseudogene)
- CBFA2T3 (CBFA2/RUNX1 partner transcriptional co-repressor 3)
- SAP25 (Sin3A associated protein 25)
- MYO1F (myosin IF)
- SIGLEC7 (sialic acid binding Ig like lectin 7)
- CEACAM4 (CEA cell adhesion molecule 4)
- LILRA1 (leukocyte immunoglobulin like receptor A1)
- SH2B2 (SH2B adaptor protein 2)
- GAPT (GRB2 binding adaptor protein, transmembrane)
- FGR (FGR proto-oncogene, Src family tyrosine kinase)
- LAT2 (linker for activation of T cells family member 2)
- GRK2 (G protein-coupled receptor kinase 2)
- MPO (myeloperoxidase)
- UCP3 (uncoupling protein 3)
- OSCAR (osteoclast associated Ig-like receptor)
- WAS (WASP actin nucleation promoting factor)
- CD37 (CD37 molecule)
- STAC3 (SH3 and cysteine rich domain 3)
- LILRA2 (leukocyte immunoglobulin like receptor A2)
- CSF2RB (colony stimulating factor 2 receptor subunit beta)
- PIK3R6 (phosphoinositide-3-kinase regulatory subunit 6)
- SIGLEC5 (sialic acid binding Ig like lectin 5)
- DENND4B (DENN domain containing 4B)
- NCF4 (neutrophil cytosolic factor 4)
- ARHGAP30 (Rho GTPase activating protein 30)
- FES (FES proto-oncogene, tyrosine kinase)
- LRCH4 (leucine rich repeats and calponin homology domain containing 4)
- MCEMP1 (mast cell expressed membrane protein 1)
- FERMT3 (FERM domain containing kindlin 3)
